Organism: Candida tropicalis MYA-3404
Source: Gene Ontology annotations
Aspect: biological process
Evidence codes: IEA electronic annotation

Genes annotated directly (1):
- RPN4 (stress-regulated transcription factor): acts upstream of or within, IEA

Further genes annotated to more specific terms (9):
- CTRG_00777 (uncharacterized protein)
- CTRG_01589 (non-specific serine/threonine protein kinase)
- MRR2 (Mrr2p)
- NCB2 (negative cofactor 2 transcription regulator complex subunit)
- RAP1 (DNA-binding transcription factor)
- STB5 (Stb5p)
- TAC1 (Tac1p)
- UPC2 (Upc2p)
- ZNC1 (Znc1p)

GO term: regulation of response to drug
Any process that modulates the frequency, rate or extent of response to drug.
Identifier: GO:2001023
Parent terms: is a regulation of response to stimulus
Regulates: regulates response to xenobiotic stimulus
Child terms with annotated genes: negative regulation of response to drug (2); positive regulation of response to drug (1); regulation of cellular response to drug (8)
